# ventricular fibrillation

Organism: Mus musculus
Source: Mouse Genome Informatics, Mammalian Phenotype annotations of single-gene genotypes

asynchronous contraction or quivering of individual cardiac muscle fibers in the ventricles

Genes whose perturbation gives this phenotype (7):
- Camk2n1 (calcium/calmodulin-dependent protein kinase II inhibitor 1): Camk2n1<em1Lyg>/Camk2n1<em1Lyg> PMID:33746041
- Scn1a (sodium channel, voltage-gated, type I, alpha): Scn1a<tm1.1Kzy>/Scn1a<+> PMID:24155976
- Scn5a (sodium channel, voltage-gated, type V, alpha): Scn5a<tm1.1Iba>/Scn5a<+> PMID:30144447
- Ryr2 (ryanodine receptor 2, cardiac): Ryr2<tm1Sgp>/Ryr2<+> PMID:15890976; Ryr2<tm3.1Hhv>/Ryr2<+> PMID:25775566; Ryr2<tm1Slh>/Ryr2<+> PMID:27482086
- Tgm2 (transglutaminase 2, C polypeptide): Tgm2<tm1Gml>/Tgm2<tm1Gml> PMID:16528383
- Rbm20 (RNA binding motif protein 20): Rbm20<em1Hide>/Rbm20<em1Hide> PMID:33110103
- Nos1ap (nitric oxide synthase 1 (neuronal) adaptor protein): Nos1ap<tm1Tsso>/Nos1ap<tm1Tsso> PMID:27170476

Identifier: MP:0006110
Parent terms: is a fibrillation; is a ventricular arrhythmia
